# AMBENONIUM

Organism: Homo sapiens
Source: Probes & Drugs

Targets (13):
- CHRM3 (cholinergic receptor muscarinic 3): biochemical pActivity 5.96
- OPRK1 (opioid receptor kappa 1): biochemical pActivity 6.16
- CHRM2 (cholinergic receptor muscarinic 2): cellular pActivity 5.66
- KCNH2 (potassium voltage-gated channel subfamily H member 2): biochemical pActivity 5.11
- SLC6A2 (solute carrier family 6 member 2): biochemical pActivity 5.0
- ADRA2C (adrenoceptor alpha 2C): biochemical pActivity 5.6
- CHRM1 (cholinergic receptor muscarinic 1): biochemical pActivity 5.8
- CYP2D6 (cytochrome P450 family 2 subfamily D member 6 (gene/pseudogene)): biochemical pActivity 4.4
- LEF: biochemical pActivity 4.5
- ACHE (acetylcholinesterase (Yt blood group)): inhibitor; biochemical pActivity 9.92; drug target
- SLC6A4 (solute carrier family 6 member 4): biochemical pActivity 5.21
- OPRM1 (opioid receptor mu 1): biochemical pActivity 5.37
- HRH3 (histamine receptor H3): biochemical pActivity 4.68
